Organism: Candida parapsilosis CDC317
Source: Gene Ontology annotations
Aspect: biological process
Evidence codes: IEA electronic annotation

Genes annotated directly (1):
- CPAR2_100420 (polyphosphatase): acts upstream of or within, IEA

GO term: diadenosine pentaphosphate catabolic process
The chemical reactions and pathways resulting in the breakdown of diadenosine pentaphosphate.
Identifier: GO:1901907
Synonyms: diadenosine pentaphosphate catabolism; diadenosyl pentaphosphate breakdown; diadenosyl pentaphosphate catabolic process; diadenosyl pentaphosphate catabolism; diadenosyl pentaphosphate degradation
Parent terms: is a diadenosine polyphosphate catabolic process
